Organism: Canis lupus familiaris
Source: Gene Ontology annotations
Aspect: biological process
Evidence codes: IBA biological aspect of ancestor; IEA electronic annotation; ISS sequence or structural similarity

Genes annotated directly (3):
- PAX8 (paired box 8): involved in, ISS
- OSR2 (odd-skipped related transciption factor 2): involved in, IBA; IEA
- OSR1 (odd-skipped related transcription factor 1): involved in, IBA; IEA

Genes annotated directly: involved in, IEA (4):
NKX3-1, FOXB1, EPHB3, EPHB2

Further genes annotated to more specific terms (4):
- CRIP1 (cysteine rich protein 1)
- PSAP (prosaposin)
- SOX9 (SRY-box transcription factor 9)
- WNT11 (Wnt family member 11)

GO term: urogenital system development
The process whose specific outcome is the progression of the urogenital system over time, from its formation to the mature structure.
Identifier: GO:0001655
Parent terms: is a system development; is a animal gross anatomical part developmental process
Child terms with annotated genes: prostate gland development (4); cloaca development (1)
